nephrolithiasis
Homo sapiens, DISEASES (Jensen lab), knowledge channel; confidence from 1 to 5

A kidney disease characterized by the formation of stoney concentrations in the kidneys.

Identifier: DOID:585
Synonyms: calcium oxalate urolithiasis; calculus of kidney and ureter; stone - kidney/ureter; UAN
Parent terms: is a urolithiasis; is a kidney disease
Child terms with annotated genes: Dent disease (2)

Genes annotated directly: confidence 5, MedlinePlus (9):
- CLDN14 (claudin 14)
- ORAI1 (ORAI calcium release-activated calcium modulator 1)
- SPP1 (secreted phosphoprotein 1)
- IL1RN (interleukin 1 receptor antagonist)
- SLC26A1 (solute carrier family 26 member 1)
- CYP27B1 (cytochrome P450 family 27 subfamily B member 1)
- KL (klotho)
- FGF23 (fibroblast growth factor 23)
- CASR (calcium sensing receptor)

Further genes annotated to more specific terms (2):
OCRL, CLCN5
